Organism: Homo sapiens
Source: miEAA, miRTarBase mature

microRNAs (15):
- hsa-miR-6753-3p
- hsa-miR-324-5p
- hsa-miR-6748-3p
- hsa-miR-5699-3p
- hsa-miR-6818-3p
- hsa-miR-7107-3p
- hsa-miR-6895-3p
- hsa-miR-6753-5p
- hsa-miR-6817-3p
- hsa-miR-1911-3p
- hsa-miR-7110-3p
- hsa-miR-4421
- hsa-miR-6873-3p
- hsa-miR-593-3p
- hsa-miR-6845-3p

microRNA set: PALM
